Gene list: junctional membrane complex
Species: Homo sapiens
Database: Harmonizome dataset GO Cellular Component Annotations 2015
Description: Complex formed in muscle cells between the membrane of the sarcoplasmic reticulum and invaginations of the plasma membrane (T-tubules). (Gene Ontology, GO_0030314)
Link: http://amigo.geneontology.org/amigo/term/GO:0030314
Set type: cellular component

Genes (7):
CASQ2, JPH2, RYR1, JPH1, JPH3, RYR3, TRDN
